GO term: Ste12p-Dig1p-Dig2p complex
Species: Aspergillus nidulans FGSC A4
Database: Gene Ontology annotations
Description: A multiprotein complex that is involved in the transcription regulation of mating genes in the yeast S. cerevisiae.
Identifier: GO:1990526
Parent terms: is a protein-containing complex
Aspect: cellular component
Evidence codes: IBA biological aspect of ancestor

Genes annotated directly (1):
- steA (sexual development transcription factor SteA): part of, IBA
